negative regulation of chromatin binding
Homo sapiens, Gene Ontology annotations

Any process that stops or reduces the frequency, rate or extent of chromatin binding. Chromatin binding is the selective interaction with chromatin, the network of fibers of DNA, protein, and sometimes RNA, that make up the chromosomes of the eukaryotic nucleus during interphase.

Identifier: GO:0035562
Parent terms: is a negative regulation of binding
Aspect: biological process
Evidence codes: IMP mutant phenotype

Genes annotated directly (2):
- WAPL (WAPL cohesin release factor): involved in, IMP PMID:17113138; IMP PMID:19696148
- BTAF1 (B-TFIID TATA-box binding protein associated factor 1): acts upstream of or within, IMP PMID:23361013
